LINC01794
Homo sapiens, Enrichr library lncHUB lncRNA Co-Expression

Set type: genes whose expression correlates most with the named gene across public RNA-seq samples
Resource: https://amp.pharm.mssm.edu/lnchub/

Genes (100):
ADAM33, ADAMTS6, ADGRA2, ADISSP, ADRB3, ASB2, ASB5, AXL, BAG2, BEND2, BNC2, C6orf58, CACNG5, CBLL2, CCDC30, CCDC92, CDKN2C, CENPW, CEP57L1, CFAP58, CHRDL2, CIBAR1, CIROZ, CLIC4, COL4A2,
DBN1, DCX, DEPDC1, DPT, DTWD1, EFCAB7, EMX2, EVC2, FAM236C, FBXL13, FPGT-TNNI3K, HEY2, IL17B, IL26, ITGA8, JPH2, KANK2, KLHL14, KRTAP6-3, LAMP5, LGI2, LRRC7, MAP3K4, MEIS1, MFAP5,
MINDY3, MYLK, MYOCD, NPHP1, OGN, OR51V1, OR52A1, OR52B2, OR5H1, OR5H14, OR5H15, OR6Q1, OR8H2, OSR2, OSTN, P2RY14, PCDH10, PCDH20, PLEKHA3, POPDC2, PRL, PRSS12, PTBP2, RAB23, RFX1,
RGS17, RSPO3, SCGB2A1, SERTM1, SHOX2, SLC36A3, SPATA12, SPOCD1, STAC, STX2, SYNC, TAS2R39, TBC1D19, TES, TMEM200B, TNNI3K, TPM4, TRPM5, TSGA10, TTC28, WDR1, ZBTB8A, ZIM3, ZNF248, ZYX
